Relations of Homo sapiens POLR2J in curated interaction databases, through Pathway Commons

POLR2J interacts with AATF (BIND/IntAct/BioGRID/HPRD) [PMID 10783144]; ASB6 (IntAct/BioGRID) [PMID 28514442, 33961781]; ATF1 (BioGRID) [PMID 35271311]; ATP7A (BioGRID) [PMID 33961781]; BAG6 (IntAct/BioGRID) [PMID 21988832]; BRCA1 (BioGRID/HPRD) [PMID 10725406, 22990118]; CCDC88A (IntAct/BioGRID) [PMID 26496610]; CCNH (IntAct) [PMID 33707221]; CD14 (IntAct/BioGRID) [PMID 21988832]; CDK7 (IntAct) [PMID 33707221]; CLEC11A (BioGRID) [PMID 33961781]; CPNE2 (IntAct/BioGRID) [PMID 28514442, 33961781]; CRCP (BioGRID) [PMID 24981860]; CTDP1 (DIP/BioGRID) [PMID 15282305, 17643375, 18562274, 35271311]; CUL3 (BioGRID) [PMID 35563538]; DDB1 (BioGRID) [PMID 17643375]; DHX15 (DIP) [PMID 18562274]; DNAAF10 (BioGRID) [PMID 24981860, 33961781]; DRC12 (IntAct/BioGRID) [PMID 32296183]; ELAVL1 (BioGRID) [PMID 17643375]; ELOA (BioGRID) [PMID 16957778]; ELOF1 (BioGRID) [PMID 34108663]; ERCC2 (IntAct/DIP) [PMID 27193682, 33707221]; ERCC3 (IntAct/DIP) [PMID 18562274, 27193682, 33707221]; ESR1 (BioGRID) [PMID 16957778].
POLR2J interacts with FAM168A (BioGRID) [PMID 33961781]; FUS (BioGRID) [PMID 35271311]; GIP (IntAct/BioGRID) [PMID 28514442]; GPN1 (BioGRID) [PMID 17643375, 24981860, 33961781, 35271311]; GPN2 (IntAct/BioGRID) [PMID 26186194, 28514442, 33961781, 35271311]; GPN3 (BioGRID) [PMID 24981860, 33961781, 35271311]; GTF2A1 (IntAct/DIP) [PMID 27193682, 33707221]; GTF2A2 (IntAct/DIP) [PMID 27193682, 33707221]; GTF2B (IntAct/DIP/BioGRID) [PMID 15282305, 17643375, 18562274, 27193682, 33707221, 35271311]; GTF2E1 (IntAct/DIP) [PMID 27193682, 33707221]; GTF2E2 (IntAct/DIP) [PMID 27193682, 33707221]; GTF2F1 (IntAct/DIP/BioGRID) [PMID 15282305, 17643375, 18562274, 27193682, 33707221]; GTF2F2 (IntAct/DIP/BioGRID) [PMID 15282305, 17643375, 18562274, 27193682, 33707221]; GTF2H1 (IntAct/DIP) [PMID 18562274, 33707221]; GTF2H2 (IntAct/DIP) [PMID 27193682, 33707221]; GTF2H3 (IntAct/DIP) [PMID 27193682, 33707221]; GTF2H4 (IntAct/DIP) [PMID 27193682, 33707221]; GTF2H5 (IntAct/DIP) [PMID 27193682, 33707221]; GTF2IRD2B (BioGRID) [PMID 33961781]; HCFC1 (BioGRID) [PMID 17643375]; HNRNPU (BioGRID) [PMID 17643375]; INTS1 (DIP) [PMID 18562274]; INTS10 (DIP) [PMID 18562274]; INTS12 (DIP/BioGRID) [PMID 18562274, 35271311]; INTS2 (DIP) [PMID 18562274].
POLR2J interacts with INTS3 (BioGRID) [PMID 17643375, 20133760, 35271311]; INTS5 (BioGRID) [PMID 20133760]; INTS6 (DIP/BioGRID) [PMID 18562274, 20133760]; INTS8 (BioGRID) [PMID 35271311]; INTS9 (BioGRID) [PMID 35271311]; KCTD17 (BioGRID) [PMID 33961781]; KIF2B (IntAct/BioGRID) [PMID 28514442, 33961781]; KRTAP19-7 (BioGRID) [PMID 33961781]; LARP1B (BioGRID) [PMID 21988832]; LIN28A (IntAct) [PMID 34816099]; LMO2 (IntAct/BioGRID) [PMID 28514442, 33961781]; LRRC15 (BioGRID) [PMID 33961781]; MED1 (BioGRID) [PMID 24981860, 33961781]; MED10 (IntAct/BioGRID) [PMID 15175163, 24981860, 33707221]; MED11 (IntAct) [PMID 33707221]; MED14 (IntAct/BioGRID) [PMID 24981860, 33707221, 33961781]; MED15 (IntAct) [PMID 33707221]; MED16 (IntAct) [PMID 33707221]; MED17 (IntAct/DIP/BioGRID) [PMID 18562274, 24981860, 33707221, 33961781]; MED18 (IntAct/BioGRID) [PMID 24981860, 33707221]; MED19 (IntAct/BioGRID) [PMID 15175163, 21729782, 24981860, 33707221]; MED20 (IntAct/BioGRID) [PMID 24981860, 33707221]; MED21 (IntAct/BioGRID) [PMID 24981860, 28514442, 33707221, 33961781]; MED22 (IntAct/BioGRID) [PMID 24981860, 33707221, 33961781]; MED23 (IntAct) [PMID 33707221].
POLR2J interacts with MED24 (IntAct) [PMID 33707221]; MED25 (IntAct) [PMID 33707221]; MED26 (IntAct/BioGRID) [PMID 15175163, 21729782, 24981860, 33961781]; MED27 (IntAct/DIP/BioGRID) [PMID 18562274, 24981860, 33707221]; MED28 (IntAct/BioGRID) [PMID 15175163, 24981860, 33707221, 33961781]; MED29 (IntAct/BioGRID) [PMID 15175163, 17643375, 33707221, 33961781]; MED30 (IntAct/BioGRID) [PMID 24981860, 33707221, 33961781]; MED31 (IntAct) [PMID 33707221]; MED4 (IntAct/BioGRID) [PMID 24981860, 33707221, 33961781]; MED6 (IntAct/BioGRID) [PMID 24981860, 33707221]; MED7 (IntAct) [PMID 33707221]; MED8 (IntAct/BioGRID) [PMID 24981860, 33707221]; MED9 (IntAct/BioGRID) [PMID 15175163, 24981860, 33707221]; MEIG1 (BioGRID) [PMID 17643375]; MNAT1 (IntAct) [PMID 33707221]; MRFAP1 (BioGRID) [PMID 33961781]; MYC (BioGRID) [PMID 35013218]; MYCN (BioGRID) [PMID 35013218]; MYOG (IntAct/BioGRID) [PMID 32296183]; MYZAP (BioGRID) [PMID 24981860, 26186194, 28514442, 33961781, 35271311]; NELFA (DIP/BioGRID) [PMID 18562274, 35271311]; NELFB (DIP/BioGRID) [PMID 18562274, 35271311]; NELFCD (DIP) [PMID 18562274]; NELFE (DIP) [PMID 18562274]; NEURL4 (IntAct) [PMID 29426014].
POLR2J interacts with NFKBIA (BioGRID) [PMID 26186194]; NTAQ1 (IntAct/BioGRID) [PMID 32296183]; OFCC1 (BioGRID) [PMID 33961781]; OIP5 (IntAct/BioGRID) [PMID 32296183]; PDRG1 (BioGRID) [PMID 24981860]; PFDN2 (BioGRID) [PMID 24981860]; PHRF1 (BioGRID) [PMID 32460013, 33961781]; PIH1D1 (IntAct/BioGRID) [PMID 24981860, 26186194, 28514442, 28515276, 33961781, 35271311]; PLEKHA4 (BioGRID) [PMID 31091453]; POLR1A (BioGRID) [PMID 24981860]; POLR1B (BioGRID) [PMID 24981860]; POLR1C (IntAct/BioGRID) [PMID 21988832, 24981860, 25416956, 28514442, 32296183, 33961781]; POLR1D (BioGRID) [PMID 24981860]; POLR1E (BioGRID) [PMID 24981860]; POLR1G (BioGRID) [PMID 24981860]; POLR1H (BioGRID) [PMID 24981860]; POLR2A (IntAct/DIP/BioGRID/HPRD) [PMID 10725406, 15282305, 18562274, 19240132, 24981860, 26344197 and 4 more]; POLR2B (IntAct/DIP/BioGRID/HPRD) [PMID 10725406, 15282305, 17643375, 18562274, 24981860, 26344197 and 4 more]; POLR2C (BIND/IntAct/DIP/BioGRID/HPRD) [PMID 9201987, 9607318, 10725406, 12207009, 18562274, 24981860 and 5 more]; POLR2D (IntAct/DIP/BioGRID/HPRD) [PMID 10725406, 15282305, 17643375, 18562274, 24981860, 27193682 and 4 more]; POLR2E (IntAct/DIP/BioGRID/HPRD) [PMID 10725406, 15282305, 17643375, 18562274, 24981860, 27193682 and 3 more]; POLR2F (IntAct/DIP/BioGRID/HPRD) [PMID 10725406, 24981860, 26496610, 27193682, 33707221, 33961781 and 1 more]; POLR2G (IntAct/DIP/BioGRID/HPRD) [PMID 10725406, 15282305, 17643375, 24981860, 26186194, 26496610 and 5 more]; POLR2H (IntAct/DIP/BioGRID/HPRD) [PMID 10725406, 17643375, 18562274, 24981860, 27193682, 33707221 and 2 more]; POLR2I (IntAct/DIP/BioGRID/HPRD) [PMID 10725406, 24981860, 27193682, 33707221, 33961781, 35271311].
POLR2J interacts with POLR2J2 (BioGRID) [PMID 33961781]; POLR2K (IntAct/DIP/BioGRID/HPRD) [PMID 9201987, 10725406, 24981860, 27193682, 33707221, 33961781 and 1 more]; POLR2L (IntAct/DIP/BioGRID/HPRD) [PMID 10725406, 24981860, 27193682, 33707221, 33961781, 35271311]; POLR2M (IntAct/BioGRID) [PMID 24981860, 26186194, 28514442, 33961781]; POLR3A (BioGRID) [PMID 24981860]; POLR3B (BioGRID) [PMID 24981860]; POLR3D (BioGRID) [PMID 24981860]; POLR3E (BioGRID) [PMID 24981860]; POLR3H (BioGRID) [PMID 24981860]; POLR3K (BioGRID) [PMID 24981860]; PRMT5 (DIP) [PMID 18562274]; PSMB9 (BioGRID) [PMID 16957778]; RBM8A (BioGRID) [PMID 35271311]; RECQL5 (DIP/BioGRID) [PMID 18562274, 24981860, 33961781]; RFPL4B (BioGRID) [PMID 26186194]; RNGTT (BioGRID) [PMID 24981860]; RPAP1 (BioGRID) [PMID 15282305, 17643375, 33961781, 35271311]; RPAP2 (IntAct/BioGRID) [PMID 17643375, 24981860, 33961781, 35271311]; RPAP3 (BioGRID) [PMID 17643375, 24981860, 33961781, 35271311]; RPRD1A (IntAct/BioGRID) [PMID 24981860, 33961781]; RPRD1B (IntAct/BioGRID) [PMID 24981860, 26186194, 28514442, 33961781]; RPRD2 (BioGRID) [PMID 24981860, 33961781]; SATB1 (BioGRID/HPRD) [PMID 12036295]; SCAF1 (BioGRID) [PMID 24981860, 33961781]; SCAF11 (BioGRID) [PMID 33961781].
POLR2J interacts with SCAF4 (BioGRID) [PMID 24981860, 33961781]; SDCBP (IntAct/BioGRID) [PMID 32296183]; SELENBP1 (BioGRID) [PMID 33961781]; SIRT6 (BioGRID) [PMID 34244565]; SNAPC5 (IntAct/BioGRID) [PMID 32296183]; SNRPA (BioGRID) [PMID 35271311]; SNRPB (BioGRID) [PMID 35271311]; SNRPC (BioGRID) [PMID 35271311]; SNRPF (BioGRID) [PMID 35271311]; SRC (BioGRID) [PMID 16957778]; SSRP1 (BioGRID) [PMID 35271311]; STYX (BioGRID) [PMID 33961781]; SUPT5H (IntAct/DIP/BioGRID) [PMID 18562274, 26496610, 35271311]; SUPT6H (DIP/BioGRID) [PMID 18562274, 24981860, 33961781]; SYDE1 (IntAct/BioGRID) [PMID 28514442, 33961781]; TANGO6 (BioGRID) [PMID 33961781]; TBP (IntAct/DIP) [PMID 27193682, 33707221]; TCEA1 (IntAct/DIP) [PMID 18562274, 27193682]; TCEA2 (BioGRID) [PMID 17643375]; TENM1 (BioGRID) [PMID 25648896]; TENT5A (IntAct/BioGRID) [PMID 28514442]; TNIP2 (BioGRID) [PMID 27609421]; TOP1 (BioGRID) [PMID 35271311]; TRAF4 (IntAct/BioGRID) [PMID 32296183]; TRIM52 (BioGRID) [PMID 33961781].
POLR2J interacts with URI1 (BioGRID) [PMID 24981860, 33961781, 35271311]; UXT (BioGRID) [PMID 24981860, 33961781]; VPS37C (IntAct/BioGRID) [PMID 32296183]; WDR77 (DIP) [PMID 18562274]; WWP1 (BioGRID) [PMID 33961781]; WWP2 (BioGRID) [PMID 31048545, 33961781]; ZRANB1 (BioGRID) [PMID 35944360].
POLR2J is affected by magnesium(2+) (IntAct) [PMID 9852112, 14681455, 16769904, 30190596]; zinc(2+) (IntAct) [PMID 9852112, 14681455, 16769904, 30190596].
POLR2J is in a complex with BRCA1 (CORUM) [PMID 9159119, 10725406]; CTDP1 (CORUM) [PMID 15282305]; ERCC2 (CORUM) [PMID 9159119, 9305922]; ERCC3 (CORUM) [PMID 9159119, 9305922]; GTF2B (CORUM) [PMID 9159119, 9305922, 15282305]; GTF2E1 (CORUM) [PMID 9159119, 9305922]; GTF2E2 (CORUM) [PMID 9159119, 9305922]; GTF2F1 (CORUM) [PMID 9159119, 9305922, 15282305]; GTF2F2 (CORUM) [PMID 9159119, 9305922, 15282305]; GTF2H1 (CORUM) [PMID 9159119, 9305922]; GTF2H2 (CORUM) [PMID 9159119, 9305922]; GTF2H3 (CORUM) [PMID 9159119, 9305922]; GTF2H4 (CORUM) [PMID 9159119, 9305922]; MED21 (CORUM) [PMID 9159119]; POLR2A (IntAct/CORUM) [PMID 9159119, 9305922, 9852112, 10725406, 14681455, 15282305 and 2 more]; POLR2B (IntAct/CORUM) [PMID 9159119, 9305922, 9852112, 10725406, 14681455, 15282305 and 2 more]; POLR2C (IntAct/CORUM) [PMID 9159119, 9305922, 9852112, 10725406, 14681455, 15282305 and 2 more]; POLR2D (IntAct/CORUM) [PMID 9159119, 9305922, 9852112, 10725406, 14681455, 15282305 and 2 more]; POLR2E (IntAct/CORUM) [PMID 9159119, 9305922, 9852112, 10725406, 14681455, 15282305 and 2 more]; POLR2F (IntAct/CORUM) [PMID 9159119, 9305922, 9852112, 10725406, 14681455, 15282305 and 2 more]; POLR2G (IntAct/CORUM) [PMID 9159119, 9305922, 9852112, 10725406, 14681455, 15282305 and 2 more]; POLR2H (IntAct/CORUM) [PMID 9159119, 9305922, 9852112, 10725406, 14681455, 15282305 and 2 more]; POLR2I (IntAct/CORUM) [PMID 9159119, 9305922, 9852112, 10725406, 14681455, 15282305 and 2 more]; POLR2K (IntAct/CORUM) [PMID 9159119, 9305922, 9852112, 10725406, 14681455, 15282305 and 2 more]; POLR2L (IntAct/CORUM) [PMID 9159119, 9305922, 9852112, 10725406, 14681455, 15282305 and 2 more].
POLR2J is in a complex with POLR2M (IntAct) [PMID 14681455, 16769904, 30190596]; RPAP1 (CORUM) [PMID 15282305]; TBP (CORUM) [PMID 9159119, 9305922].